Organism: Xenopus laevis
Source: Gene Ontology annotations
Aspect: molecular function
Evidence codes: IEA electronic annotation

Genes annotated directly: enables, IEA (7):
- bop1.L (BOP1 ribosomal biogenesis factor L homeolog)
- bop1.S (BOP1 ribosomal biogenesis factor S homeolog)
- pes1.L (pescadillo ribosomal biogenesis factor 1 L homeolog)
- pes1.S (pescadillo ribosomal biogenesis factor 1 S homeolog)
- wdr12.S (WD repeat domain 12 S homeolog)
- znf593.L (zinc finger protein 593 L homeolog)
- znf593.S (zinc finger protein 593 S homeolog)

Further genes annotated to more specific terms (46):
bag6.L bag6.S ccdc47.S cinp.S cirbp.L cirbp.S csde1.L csde1.S dapl1.L dapl1.S dhx29.L dhx9.L dnajc2.L dnajc2.S eif2a.L eif2a.S eif3k.L eif3k.S eif5a2.L eif5a2.S eif6.L eif6.S guf1.L habp4.L habp4.S
letm1.L letm1.S letm2.L letm2.S letmd1.L nmd3.L nomo3.L ola1.L ola1.S pelo.L ptcd3.L pym1.L rack1.L rack1.S sbds.S shfl.L srp68.L srp68.S srpra.L tma16.L tmem147.S

GO term: ribonucleoprotein complex binding
Binding to a complex of RNA and protein.
Identifier: GO:0043021
Synonyms: protein-RNA complex binding; ribonucleoprotein binding; RNP binding
Parent terms: is a protein-containing complex binding
Child terms with annotated genes: signal recognition particle binding (3); ribosome binding (39); RISC complex binding (3); preribosome binding (2)
